microRNA set: AGCCCCU
Species: Homo sapiens
Database: miEAA, miRBase Seed family mature

microRNAs (1):
- hsa-miR-6769a-3p
